# Kinase Activator Activity (GO:0019209)

Organism: Homo sapiens
Source: Enrichr library GO Molecular Function 2026
Set type: genes annotated to a Gene Ontology molecular function
Resource: http://www.geneontology.org/

Genes (44):
- AGAP2 (ArfGAP with GTPase domain, ankyrin repeat and PH domain 2)
- ATG13 (autophagy related 13)
- BCL10 (BCL10 immune signaling adaptor)
- CAB39 (calcium binding protein 39)
- CDK5R1 (cyclin dependent kinase 5 regulatory subunit 1)
- DAXX (death domain associated protein)
- DBF4B (DBF4B-CDC7 kinase regulatory subunit)
- DUSP19 (dual specificity phosphatase 19)
- EEF1A1 (eukaryotic translation elongation factor 1 alpha 1)
- EPO (erythropoietin)
- GPRC5A (G protein-coupled receptor class C group 5 member A)
- GPRC5B (G protein-coupled receptor class C group 5 member B)
- GPRC5C (G protein-coupled receptor class C group 5 member C)
- GPRC5D (G protein-coupled receptor class C group 5 member D)
- IL2 (interleukin 2)
- INSR (insulin receptor)
- MADD (MAP kinase activating death domain)
- MALT1 (MALT1 paracaspase)
- MAP2K1 (mitogen-activated protein kinase kinase 1)
- MAP3K20 (mitogen-activated protein kinase kinase kinase 20)
- MAPK8IP2 (mitogen-activated protein kinase 8 interacting protein 2)
- MARK2 (microtubule affinity regulating kinase 2)
- MOB1A (MOB kinase activator 1A)
- MOB1B (MOB kinase activator 1B)
- MOB2 (MOB kinase activator 2)
- MOB3A (MOB kinase activator 3A)
- MOB3B (MOB kinase activator 3B)
- MOB3C (MOB kinase activator 3C)
- MT3 (metallothionein 3)
- NCKAP1L (NCK associated protein 1 like)
- NEK9 (NIMA related kinase 9)
- PDE8A (phosphodiesterase 8A)
- PRKAG2 (protein kinase AMP-activated non-catalytic subunit gamma 2)
- RAB29 (RAB29, member RAS oncogene family)
- RGCC (regulator of cell cycle)
- RHEB (Ras homolog, mTORC1 binding)
- RPLP1 (ribosomal protein lateral stalk subunit P1)
- RPTOR (regulatory associated protein of MTOR complex 1)
- SPDYA (speedy/RINGO cell cycle regulator family member A)
- STK11 (serine/threonine kinase 11)
- STRADA (STE20 related adaptor alpha)
- TREM2 (triggering receptor expressed on myeloid cells 2)
- WNK1 (WNK lysine deficient protein kinase 1)
- WNT11 (Wnt family member 11)
